# pcna complex

Organism: Homo sapiens
Source: Harmonizome dataset COMPARTMENTS Curated Protein Localization Evidence Scores
Set type: cellular component
Association: protein-cellular component associations by integrating evidence from manual literature curation
Measurement: association by literature curation

A protein complex composed of three identical PCNA monomers, each comprising two similar domains, which are joined in a head-to-tail arrangement to form a homotrimer. Forms a ring-like structure in solution, with a central hole sufficiently large to accommodate the double helix of DNA. Originally characterized as a DNA sliding clamp for replicative DNA polymerases and as an essential component of the replisome, and has also been shown to be involved in other processes including Okazaki fragment processing, DNA repair, translesion DNA synthesis, DNA methylation, chromatin remodeling and cell cycle regulation. (Gene Ontology, GO_0043626)

Genes (1):
PCNA
